Transcription factor: IKZF2 (IKAROS family zinc finger 2)
Species: Homo sapiens
Database: TFLink, small- and large-scale evidence

Targets (2363):
NCR3, MISP3, EXOSC4, CFAP69, H6PD, AKAP7, ZFP64, NUDT12, SLC51B, XPO6, TOP3B, C8orf58, POP4, FBH1, ELAC1, ZFP36L1, ANXA11, PALD1, HNF1B, NUTM1, G6PD, MYO1D, ZNF335, FYTTD1, RHOH,
C22orf46P, TK1, DIMT1, SNAP47, ARHGAP27, CCT3, INTS10, RGS12, ZNF205, FNTA, EFCAB6, CHCHD3, SRSF4, NBDY, GNAS, SNX8, SLC75A1, KLHDC2, RNF207, HMBOX1, MARCHF5, ANP32E, LMO4, RPGRIP1L, DICER1,
B3GNT2, RSPO2, WBP1L, CASTOR3P, KDM2A, PRKDC, SLC41A3, SIGLEC6, TPD52, TIPRL, MBTPS1, SLC9A6, FAT2, RNF149, HFE, DZANK1, PPA2, RASA2, EPB41L4B, NFKBIE, TRIM38, AKAP8L, NRSN2, GATAD1, ACTMAP,
HERC6, CCDC14, HOMER2, SLC36A3, TPBG, SIPA1, CMPK2, DHX33, ERCC1, DBNDD1, CEACAM1, MCM4, ISLR2, HEMK1, WDFY2, MYO1C, ADAMTS13, HSPE1-MOB4, DNAH14, SLC4A1AP, HNRNPA2B1, POLA1, ACSM3, ERAL1, CD300A,
CPLANE2, IL5RA, DENND5A, RNPEP, SNRPA, RNF135, TUBB4B, DPP6, SCAF8, KLK2, TMEM243, SEMA3A, MYEOV, DYRK3, LY9, BATF, MSL2, NBEAL2, NEDD4, REXO4, ANKRD37, CD72, RARA, TMC6, RSRP1,
PIK3R1, TBX6, CYB561A3, MNDA, NFE2L1, PNKD, FTCDNL1, ASIC1, ADGRA3, SRGN, GHRL, ZNF625-ZNF20, ZBED8L, F2RL3, MLLT10, RETREG2, TXLNG, ZNF628, MS4A1, SP7, SPPL3, FKBP7, PARVB, MTSS1, TNFAIP2,
CALCB, SNX10, EFNA3, FBXL5, UBE2R2, ANXA4, ASAP1, MRPL37, RUFY3, BRPF3, AMN1, DTNA, WNT1, REEP3, ALOX5AP, NRP2, KIAA1614, HSPA8, TIPARP, IRF5, MND1, BCAP29, HIPK3, BCL2, PRMT3,
FBXW11, FAM162A, TBC1D5, EGR3, STEAP2, CLECL1, IQGAP2, ARF5, SAFB, APH1A, SERPINE1, UPP1, AFF3, TTC3, ZNF641, HMGB1, NFAT5, XBP1, ATP6AP1, PABPC4, RSPH3, PDCD4, NDFIP2, NINJ2, CEP170,
PGAP1, BCL9L, BANK1, MTMR4, RAB23, DDX42, LYST, CARS1, PDP2, ADA2, CLDN14, CISD2, SLC44A1, CFAP276, ZNF827, MOB3A, NUDT18, TRGV3, STIL, PSORS1C1, FGGY, DEPTOR, TSPAN10, ZNF197, BAG1,
TRIM14, OSGEP, PEX2, CUL4B, EXTL2, HDAC9, CAMSAP2, CYLD, FICD, CDK17, MEF2A, MYO5B, FAM8A1, ZNRF1, ARB2A, TLK1, PBX2, PER1, DNAJC2, NOTCH2NLA, CAMTA1, ANXA7, SEMA7A, RNGTT, GSTO1,
MIS18BP1, LAMC1, TLCD3A, PHF1, SCLY, VGLL4, ERI2, AGFG2, ZMYM2, LONRF1, TRIM69, ARHGAP30, ATP6V1G2-DDX39B, UACA, ZHX2, AGFG1, UST, BUB1, TMED2, STARD3NL, HBS1L, PRKAR2A, MOV10, GNA13, TEX9,
TTLL9, SPOPL, ENDOD1, TFRC, ZNF658, PPP1CC, SLC35E2A, CYFIP2, ZSWIM9, EOMES, ACSL1, TSTD2, AP3B1, ZNF852, CLEC2D, MUC13, ARHGAP5, DNAI4, ATE1, PATL1, PBX3, MAP3K9, RIF1, SLX4IP, GABBR2,
RGS1, CCDC6, IPO8, DHTKD1, SPTAN1, AGBL2, PDE4A, SLC39A3, EPDR1, CRKL, CD226, PRMT9, CD1D, BPHL, SLC38A2, CIC, ZEB1, SH3GL1, NSUN4, CARD8, CCDC12, ZNF524, TGFB1I1, SMAD3, ACTR2,
ZEB2, LRIG1, UBE2W, PRRT2, NUDT1, ANO5, ARMC10, PDLIM2, CA13, DNM2, NUP93, CDK9, GABARAP, SLC9A7, AZIN1, MEOX1, NAPA, PLS1, TLL2, CALM1, COASY, FTO, OAS2, IDO1, BCR,
ARHGEF17, SAMD3, UTP3, RBM47, PCDH1, N4BP2L2, EYA2, RPS29, CDC50A, SMAP2, PECAM1, TMEM132A, CHMP3, RASSF5, TSPAN14, IKBKG, ARF3, ZNF263, TACC1, ACTL6A, PSMC3IP, EIF2AK3, FUT4, UQCC4, NSMCE3,
N4BP2, REPIN1, SLC1A4, IFNA2, MTG2, PIGM, VCF1, TBC1D12, RASGRP2, SGPP2, P2RY11, ZNF442, WWC3, PHLPP1, BIRC3, BRD3, CSK, CTSS, C8orf44, APOOL, TATDN3, FAM149B1, HOOK2, MAPK10, SRSF5,
PTPN6, UBE2D3, SELENOH, FIZ1, ZNF585A, USF1, RIPOR1, PSMA1, EZR, TFAM, TSC22D4, CGAS, CASP3, RPL4, SGPP1, MSTO1, EIF2S3, MYO15A, FH, DUSP22, USP37, TMEM154, C16orf54, CALCOCO2, AP3M2,
CENPU, LRP6, DAB1, SKA3, ITGB7, SP100, SLC39A13, MICU1, PNPLA6, SLCO3A1, UBR5, PWWP2A, ZNF581, POU2AF1, CISD3, FASTKD4, VAPA, TTC21B, APPL1, CTR9, PDK3, NME1, GTF2A2, UBAP1, ZNF501,
ZNF638, ZNF33A, PTK2, ATAD2, ARHGAP1, C12orf42, POLR2A, WNT10A, PPP2R5A, CBLL1, ZBTB20, LSP1, RGS3, TARS2, SRRT, DAPP1, GNG10, RPL36A-HNRNPH2, TIAM1, HEXIM1, SLC12A8, KCTD3, RGS5, C1RL, MCCC1,
REPS1, TCF3, FKBP3, STAP1, GFM1, SUSD3, SPRR2A, KIAA2013, PALM2AKAP2, ALKBH6, HID1, COMMD3-BMI1, AMMECR1L, MRPL38, MISFA, DYNC2I2, SLFN11, CRELD1, SCYL3, TG, ADGRL1, USP22, LCOR, GALNT4, NADK,
LCP1, ACOT8, CSHL1, UBTF, NSUN6, RTN4, SEPTIN9, YARS1, KLHL9, FSD2, H3C1, ANXA6, CDC20, GSTCD, TTYH2, AP4B1, AJUBA, PCARE, RABAC1, LSM4, HPS6, ANO6, THOC1, ILRUN, MRPL17,
MGLL, CNOT9, ATP6V1A, CTNND1, PBK, POMP, POGZ, PKN2, ITGB1, GPSM3, TNFSF9, WDR37, ANGPTL6, ARL11, TIPIN, TNRC18, DGKG, CCDC77, SNTB1, PRPF19, TNIP1, MILR1, NOSIP, LDB1, TPM1,
HSPE1, DUSP15, DESI1, CHRNA1, ZNF232, IL18R1, SPIB, BAP18, CCL5, ODAD1, P2RX5, TMBIM1, MCL1, DENND2B, RRS1, UBE2V1, NAP1L1, ZNF697, BOD1L1, RASGRP4, PIGX, SLFN12, ITPR3, TVP23A, JUN,
SEMA3B, ANKRD52, MCM10, CCNE2, FAM111A, KIAA0930, CHD2, NFATC2IP, PUDP, FRYL, C5orf15, KAT2B, MRPS12, AK2, COL1A1, NAXD, INO80C, RAC3, KANTR, DGKD, PKD1, CSTF1, PON2, LIMD1, MRPL45,
SKIDA1, ITPRID2, CD34, POC1A, PFAS, MEAF6, MYO9B, CIMAP1C, AGPAT1, GPR161, PDLIM5, KLHDC9, TRIM41, ZNF175, MPND, CXCR3, SEMA3E, CMC2, RSAD2, PFKL, PURG, PSD4, SMARCC2, EGLN2, NIPA1,
TRIM59, IL6ST, WARS1, CUEDC1, DNMT3A, ZNF136, HNRNPK, CD58, DIO2, RUFY1, MPC2, JADE2, ECHS1, KLHL2, RGL2, ALAS1, EEF1AKMT3, KLF13, TAP2, ERLN, PHF23, NOC3L, ELOVL6, ATP2C1, SMG1,
ANKRD24, GSDMD, TSGA10, DAG1, KIF21A, CA2, GPATCH3, IL17RD, CSTF2T, AKAP13, RCAN1, MSANTD3, EMSY, IL40, NDUFAF1, ST7, UBAP2L, ZBED8, AMPD2, ASB1, SEC13, IFI27L2, ITGB6, NINJ1, SNX5,
ZNF544, NLK, TMTC2, SLC35F5, IRAG2, SPG21, SEC23IP, MPZ, SIDT2, STK24, ICAM1, ADGRD1, KLHDC8A, SF3A3, GLT1D1, ILDR2, CD40, ARHGEF1, GNS, TNNI2, SECISBP2, LBX2, ITIH1, EIF2AK4, LRR1,
TRAJ26, SEMA6A, UBC, STX6, TPM4, PLD3, SLC51A, CHFR, SSTR2, TRIM35, C2CD5, ZNF514, PLEKHM1, CIZ1, EVI2A, PBLD, ZNF2, TNPO3, TNFSF15, MTMR14, GALNT2, ZNF782, S100PBP, KIF26B, ASNS,
VNN2, MZB1, ZSCAN9, PTBP3, MNT, GLIPR1, IRF8, TGFB3, LY86, ASPH, PSMB9, ERBIN, DNAJB6, HELZ2, RPS7, JMJD1C, PTK2B, LRP10, ZNF287, LDLRAP1, CHD9, NR4A2, ZNF821, ZNF674, ZNF274,
PIGT, ARRDC2, HDAC8, AMMECR1, ZNF687, ZNF3, TCF12, PDZD2, ZNF839, ABHD14A, ERN1, AKIP1, PIK3R6, POLR3D, GID8, SART3, RASGRP1, ZSCAN31, SSX2IP, RPL17, ZNF541, HEATR1, FSCN3, IL12RB1, CHST11,
APPBP2, IQSEC1, SMARCC1, ABCB9, NOP10, KPNA1, NES, ST7L, GORASP1, LAIR1, PURB, NRXN3, PRKD3, OSBPL3, ACAA2, SREK1, DNAJA1, SLC4A5, IL10, MAP3K2, CEPT1, NUFIP2, LMBR1, ZHX1-C8orf76, MRPL44,
TANK, PHF19, SYNJ2BP-COX16, RNF43, PDK1, AUP1, OTUD4, ADGRF3, NGLY1, RHBDF2, INTU, FBN1, LIPT1, ZDHHC4, GAB1, KLRK1, DCAF13, ZNF461, NREP, GDA, TESPA1, ASH2L, TSACC, USP53, SLC29A1,
CEP128, HECTD1, CTNNB1, TSLIG3B, ATP1B1, TDRD3, GLDC, ZNF385A, DMGDH, GPR107, DNAJC16, GYS1, HIVEP3, ZNF579, POLK, SGSM2, IFI16, OTULINL, TNC, EIF4A3, NMRK1, NELFCD, STAT1, ATF7IP, CALM3,
SCARF1, TRAF3IP3, FN1, YTHDF3, GTPBP1, ORAI1, TEX14, QPCT, ZNF318, SLC25A46, ZNF155, TNFRSF19, CYRIA, LRP12, EEIG2, PPM1D, ZC3H7A, ARMH1, LIG1, H2AC12, CPNE5, RC3H2, VASP, DUSP16, C14orf93,
OLFML2A, SMCO4, UMAD1, TMX1, RPL22, TSTD3P, BNIP3L, TM9SF2, TMEM37, GYPC, GIMAP2, RPAIN, TMEM192, SPATA7, CD70, ZBTB11, SLC12A6, ACSS1, CLEC17A, YJU2, ACADM, HSPD1, HLA-DMA, SMPD4, MTHFD2L,
ZNF639, ZNF705EP, PORCN, TGFB1, FHOD3, MIB1, BMF, KIF13A, RXRB, TYW1, LTAP1, SLC20A2, ZCCHC2, DYNLT1, RND3, FXYD2, FCSK, NUF2, ALDH1A2, DGCR8, ANKRD16, HSD17B11, ERMAP, HPS5, PHC3,
ACKR3, APOBEC3B, TK2, CD244, NLRC5, TXNDC12, NFKBIA, PPP4C, CDCA7, TBL1XR1, FDXR, ALG9, OMA1, FRS2, ZBTB35, TMEM229B, SYVN1, LRWD1, ANKRD42, TAOK2, POC5, BRWD1, RARS1, INPP4B, ANKRD13C-DT,
PARP8, CLIC1, TRIM5, PLAT, SSBP2, GPR155, TACR2, PTPRF, LETM2, WDR82, CCDC107, NTRK1, FBXW2, SPATA1, HNRNPLL, PTPN22, ALPK1, TFEB, NBPF19, CASP1, LILRB1, PEF1, ART3, THOC2, PIGC,
IL4R, TRMT1, HERC5, MSANTD2, SYNPO, CARHSP1, FANCM, WDR55, ATXN1L, PHACTR1, TSPAN1, REV3L, SCRT2, OLFM2, ZMIZ1, NFKB2, LILRB4, TRIB1, ANAPC16, DEGS1, DOCK10, ABHD13, OAS3, DR1, BCL3,
RTCA, ZNF408, CHST12, ZNF286A, PAFAH2, MAP2K3, AP1G1, MYL5, RCOR1, FGR, DDX23, EML2, CDK1, NIBAN3, PSPH, CUL5, TEC, CARMIL2, TUBA4A, H4C1, ETFB, PRP4K, CAPN1, ABHD3, DDHD1,
MATR3, SRPRA, CLTC, POLDIP3, GGA1, SLC39A10, CXXC4, ELMO2, SIL1, ANXA3, FANCL, ID2, ATP6V1E1, DPP4, CORO6, DNAJB2, PAXBP1, ZNF75D, TOM1, TBKBP1, HSPA1A, TMEM87B, NAA50, TRIM39, IL23R,
LARGE1, COMMD6, CD48, LEPR, PRKCE, MAP4K2, SFI1, PHPT1, MARCHF7, RAB6A, C3AR1, CREB3, AUTS2, SLK, IL16, SFT2D3, PMFBP1, DHRS4L2, GCNT1, RBPJ, PTPRG, HDAC5, ATM, FBXO43, STAP2,
CD79A, PRIMPOL, SNU13, TPD52L2, TNFRSF10B, STK38L, MAT2A, SHARPIN, FRMD4B, ZNF354B, BCL2L13, TMEM8B, SMARCD2, ACTN1, FSD1L, RIGI, PFKM, ARID5A, NUB1, ARRB2, LAIR2, CDKL3, PI4KB, SLC25A45, ETV5,
IFNAR1, ECHDC1, RIMS2, ABCA6, GTF2E2, SLC35H1, NOP53, TMCO6, CCDC88C, SLC15A4, TSC22D3, CHSY1, INHBE, NUP88, KLHL22, PTP4A1, NFKBIL1, CFDP1, MALT1, HCCS, SYNCRIP, ARF6, ZNF221, TTC21A, SPRED1,
MAPK1IP1L, UBE2D2, MAPK8IP3, C1R, SORBS3, ZBTB4, TICAM1, ENDOV, DDX3X, TM7SF3, NLRP3, RCBTB2, TMEM45A, CACNA1D, KIF16B, PARP14, ZNF432, IRF2BPL, SETX, FEM1C, HLA-F, SLC2A5, RHEX, SLC60A1, FAM234A,
ARHGAP9, PRRC2A, ABHD11, SPIDR, SUPT7L, NAA16, TMEM170A, PRPF40A, SLCO4C1, MLH1, TLK2, SNAPC3, CASP8, DLGAP4, DNAJC19, RPA3, TOB2, MKLN1, LGALSL, PTCH1, ZMYM1, ATOSB, SH2D2A, INAVA, ANAPC5,
TENT4B, ZNF710, ADAM28, IFITM2, ZNF605, TAOK3, CDC42BPB, IL2RB, FGFR1, HSPA1B, VSTM4, COMMD3, ATP9B, TMEM128, PFKFB3, UBA7, SPATA4, DTX3L, NR1H3, TIPE1, FHIT, CNPPD1, SPICE1, BNIP5, MAF1,
SLC39A7, GNB5, GABPB1, TOMM40L, RMC1, ASPHD2, IL21R, NANS, PPFIBP2, SH2B2, ZNF791, STAG3, FYN, DCLRE1B, PGRMC2, PKN3, ASAH1, SLC39A11, RGCC, HTRA2, ZSWIM3, CNOT12, PEA15, GSTA4, LPGAT1,
FASTKD5, RARG, LDLRAD4, MAP3K11, BAIAP2L1, CTNNA1, AHCYL2, MED26, CCL3, BEND6, AP3S2, ATG5, GSTP1, UBE4B, MYL4, PIP4K2B, ZNF449, PLEKHG1, EMC4, BATF2, DOCK2, ALDH5A1, RCC2, TMC4, ATP2B4,
PGK1, ATP5MC1, ZBED2, GRAP2, DYRK4, RBL1, KMT5C, CELF6, FAM117B, ATP6V1E2, TARS1, KIF2C, KLHL6, SRBD1, NUTF2, LILRA1, PIKFYVE, ZSWIM7, CDCA3, SPART, GTF2H2C, IFT38, TRAPPC3, ENO1, PPP1R12B,
FBXO4, GRK6, PRRG4, UEVLD, PML, SLC1A1, DYM, ZYX, EMILIN2, AIP, HNRNPA3, NOL4L, SKIC8, BRCA2, DENND4C, CABP1, DTL, ESRRA, P2RY8, RPL37, LIG4, LGALS2, ESR2, ZFHX2, RIC8B,
DEPP1, NKG7, TP63, S100A2, MED13, LRP2BP, FPGS, SH3BP2, POLR1B, SP4, BRAF, POLR3F, TIGD1, PNOC, MRPL19, RDX, NPLOC4, PELO, LMNB1, DNAJB12, CASTOR1, VKORC1, SPRY2, TECPR1, GHR,
EIF1B, DST, DRAM1, NAPG, CYB5R5, DHRS13, STIMATE-MUSTN1, SCML4, FOXRED1, SOX12, SMARCA2, SLC22A5, RGS14, GRB7, TUBA4B, UBOX5, PACSIN2, SMIM14, HERC1, BCL2L2, RPL6, INTS9, CDC42EP3, B4GALT6, EXOSC3,
CES1, ZBED11, AKAP11, ANKRD13C, IL4I1, DCUN1D3, SPOP, RAPGEF5, GTF2H4, EEF2KMT, MRFAP1, VCPIP1, GDF11, ZNF223, CCR5, RIN3, CLASP1, AFMID, AP1S3, NSD3, MSL3, BBX, RNFT2, CNOT2, CDK2,
CST3, OGT, ADAM10, SAP30, LZTS2, CCL17, ULK3, RAMP2, WIPF2, DPAGT1, TYSND1, ENC1, TLDC2, CCDC32, NRM, LINS1, CCDC47, ITPR2, ITGA1, SCIMP, YWHAB, TPST2, ITPRIP, LYL1, NME2,
CDCA2, PFKP, MCM7, RERE, APBB1, TYW3, NEK6, HDLBP, AHCYL1, TTC39A, HNF4G, EBAG9, SETD9, POLG, PA2G4, PLPP6, VPS13D, PPP6R1, HNRNPF, RNF5, GBP4, NR2F6, AURKA, LCN15, VASH1,
PEAK3, KCTD9, TET3, CD74, RESF1, LITAF, MFF, SSBP1, CRLS1, NEU4, LRRC37B, DLST, MNS1, TSHZ2, S100A5, ING3, MTRF1L, IMMT, UGDH, CIITA, TRAP1, SLC16A6, ARID1B, SEMA4D, FOXJ3,
ASXL1, ICE1, CNN2, LTBP4, GADD45B, PDF, NCKAP5L, SEMA4C, PRCP, RASGRP3, STING1, TBC1D1, XPO4, RGS20, AHI1, ARID2, ATP6V1G2, SDC4, PTGIR, ZNF76, STAT2, GEMIN8, MTCH1, SUN1, GRB2,
MROH6, STK3, TXLNB, ZNF700, IWS1, SPACA5, ZNF19, SETD5, CRYL1, NUDT19, RTCB, ATF6, SYTL3, PRRG2, ODC1, SEC62, FBXL13, CTDSPL2, TCP11L2, INO80, ARAP1, BIRC2, USP54, PLAAT2, RMI1,
GTF2F2, IFIT3, GPR84, MPHOSPH9, APEX1, VDR, LYSMD4, KSR1, CUL2, TYMS, STK10, TRIP6, MCFD2, CHD1, CDKL1, CD22, SLC37A2, LLGL2, ETV6, OXTR, NEURL4, CAPS2, P2RY6, TAB3, RHOBTB3,
LAMP1, CBX3, IL32, BZW1, UPF2, TPT1, WHR1, FAM120AOS, TMEM116, PKIG, TOP2B, PCED1A, CAPZA1, ATP13A4, MINDY2, MGAT3, SYNE2, GPCPD1, ZNF655, SPECC1, H3-3A, SNRNP70, BSG, C21orf91, BATF3,
OPA1, DAAM1, RRAGB, CAPRIN2, MCM5, CAMK4, INTS4, CSNK1G3, ARL6IP5, MDM2, NEDD4L, SBDS, SIRT1, MSGN1, TMCO4, ATIC, TMEM209, ACP6, NF1, AHSA2P, NANOS3, RNF103, FCRLA, SNX25, PCSK7,
ARGLU1, STN1, SNTB2, KIFC1, SOCS3, ZBTB38, APTX, CREM, METTL1, DGKA, ICE2, IRF2BP2, TMA16, MEN1, CHAF1A, PARG, PILRA, SPAST, ANKRD11, DDX59, RHOQ, C3, CLEC16A, HLA-DRB1, VEGFA,
GPR146, RGS19, GET4, SREBF2, PHTF2, FBXL3, ATP6V0A1, ACOXL, NHERF1, CTTNBP2, SRF, ZSCAN23, STAG2, PAX8, JMY, SP110, PTGFRN, PRDM4, PRKCD, FBXO34, LIMA1, BFSP2, CD2BP2, LMNA, TAP1,
BTK, ATP5MC2, C3orf86P, YJU2B, H2AZ1, COMMD4, CHMP5, CNDP2, LACTB, CPEB4, YWHAZ, DIAPH1, RBM43, ERCC6L2, RALGAPB, ZNF114, ME2, MAPK6, SLC2A1, VPS51, LTBP3, MSI2, NEK7, ZNF181, DXO,
TMEM248, KTN1, MLEC, MX2, RFTN1, RNF32, TMEM91, PPP1R12A, NUCKS1, ZNF282, EIF4ENIF1, SHQ1, CD4, TGM5, SEPTIN11, TMEM247, EOLA2, HIBCH, C2orf92, TBC1D10C, RPL39, NPAT, PFN1, DUSP23, KCNAB2,
KANSL1, IST1, DTWD1, GNPDA1, CCL15, THAP6, CDC73, FNDC3A, LSR, SELL, TRIM7, MTF2, ZDHHC7, SELENOI, PRDM1, FBXO36, BCKDK, SPN, RABEP2, ACBD5, NUDT13, CAPN14, ARIH1, SORL1, TXN,
LAMA3, PLCXD2, RRM2B, WDR5B, ACTR1B, PRPF40B, CASP9, MTA3, TRAJ7, CARD16, GRK3, ELMO1, RNF167, DEF8, USP4, DRAM2, SAE1, UNC13D, GNLY, RNF34, MARF1, MGAT1, ANKRD29, ANAPC7, PDE12,
THAP9, PLAUR, ARPP19, PIM1, FANCA, KDM5A, SARS2, CHIT1, BOD1, DDX24, ERAP2, FAM227B, PLK3, C12orf60, ADAM15, ABR, AP2A2, SP2, TLN1, STIM2, TRIM34, PPP1R16B, CCNB1IP1, IFIT1, VIM,
MTPAP, PRAG1, HELLS, IRF1, PLSCR1, NTHL1, OPRL1, BCL7B, ZHX1, RBM8A, TXNL4B, ZNF490, NFATC1, COX16, CCDC7, STXBP5, EIF3F, SRSF8, IKZF1, ADGRE5, FUS, DDR2, GSE1, TAB2, NFATC3,
PTPN12, TMEM130, C17orf58, TAGLN2, AIG1, ZW10, RIMOC1, TCHP, ALG8, CRLF2, DDX60, SLC25A32, SYNGR2, RTF2, ABHD14B, HSF4, BTBD19, DENND4A, CCR1, TRGV9, IDH1, METTL16, CTC1, YWHAQ, GTF2A1,
IDNK, EVL, SMU1, PLK1, HLA-DMB, NDUFC1, BORCS7, IL10RA, CD37, CDC34, PLLP, TRIM15, GPR171, TRIP12, RUVBL2, TOP1MT, SENP7, AMPD3, SPRED2, KLF2, COX8A, PIWIL2, E2F3, UCP2, SH3BP1,
TLCD5, WDR91, PAXIP1, EPB41L4A, IL15, LAX1, TMCC2, IKZF2, ENO3, CALM2, TRIP4, CLDND2, SHISA5, TOM1L2, CDH17, SELENOM, NR6A1, PRLR, PCM1, PRXL2C, ALDOA, MEF2C, MRPL54, PIN4, FCMR,
ATN1, ATOSA, LASP1, MYL6, SLC38A9, NT5E, MAP3K10, PAPOLA, NR1D2, TASL, PIWIL4, RPL36A, SEL1L3, FASTKD1, IL7R, ABHD14A-ACY1, BMP2K, TMEM92, GNG2, TNFRSF13B, SHB, ZNF148, NCF2, LRG1, TBC1D4,
CD36, HELZ, PRMT1, TPR, ZHX3, CFL2, ATOX1, RNF146, MAP3K21, TSR1, CWF19L1, CCDC57, MMP9, RAB5B, PMEL, PCBP4, IQUB, PTEN, IER2, BAALC, SLC35B2, ZFYVE26, TMEM63A, SELPLG, INTS13,
ECT2, TACSTD2, CCDC106, FNDC3B, AP4M1, WDFY4, SMNDC1, RUSC1, EOGT, CCNI, PSMC2, ITSN2, NRCAM, ARHGEF9, PARP9, ZAR1L, KIAA1217, DLG3, EFCAB5, RAPGEF6, HLA-A, NECAP1, LAT, SIK3, SLC25A25,
LAMTOR2, SVBP, SMC3, RFFL, PWWP3A, PCNX2, TYK2, ZNF419, ATP5F1B, HESX1, IGLV6-57, ACOT9, FAM47E, ST3GAL6, RBIS, ACOT7, ZFYVE1, KMT2A, GCC1, TMEM43, POM121, SYNJ2BP, GH1, ZNF20, PPP2CB,
FNTB, NCBP1, AGBL5, PHF2, NPHP3, TCF4, RGS9, SLFN13, ZNRF3, SORBS1, PRC1, CDIP1, HERPUD1, ATXN2, LPAR1, RPS6KA3, UBE2M, ZNF182, BRPF1, RALBP1, RAB4B, STAT5A, GCSAM, SEPTIN8, BRWD3,
TPM3, WDR25, MBD6, NCOA6, EID2, CAB39L, RPL24, FRA10AC1, MEIS2, ITGA5, RBBP5, PMAIP1, TOP2A, CDR2, SDHB, MIX23, ZNF441, CD86, SPAG9, EOLA1, EBF1, SEC14L1, CLP1, ODR4, ACBD4,
ZNF410, CSNK1D, ASCC1, RNASE6, CNNM2, STIM1, SPRY1, RALGPS1, GAB2, CCL22, RLIM, NFKB1, MYBPC2, ZNF609, ARHGAP22, SAMD4B, POGLUT3, NAPRT, PSMD13, ABCA3, RHOC, MIER2, IFT88, HOMEZ, RNF214,
ODAD4, ASAH2B, USP48, DHX38, LRRC43, ZBTB26, P2RY12, LDAH, MAP3K6, LZTFL1, DGKZ, ZNRF2, RAD52, MAP3K3, ZNF574, IDI1, TRAJ52, MYO9A, SDSL, ANKLE2, RRAS, SRP19, NDUFV2, USP18, SOS1,
GRAMD2B, ATG16L2, PDCD1LG2, NFYC, DOC2A, ZNF81, INPP5D, NOTCH1, ARHGAP4, RIT1, PTP4A2, GALNT7, MYLIP, SFT2D1, AHR, ZNF625, CPLX1, CFLAR, CCDC88A, MPPE1, NOTCH4, ARHGDIB, SGCA, RCHY1, ELOVL5,
KLHL5, BTBD2, MYOF, SLAMF8, FADS1, TCEA2, SMARCAL1, MRPL39, GMDS, CD160, GPR141, WWTR1, ECD, GPRC5C, RPL17-C18orf32, METAP1, PARP10, POLA2, BORCS7-ASMT, ABT1, MAP2K2, MOB3B, RABEP1, STOML2, GAS7,
PDCD1, MAP7D1, MBNL1, POLD4, OCRL, MRPL1, TMEM200A, ABL1, LYPLAL1, TCF7, EMX1, ARL16, WASHC2A, DENND4B, RASGRF1, PCDHGC3, ITGB5, DEPDC5, SPAG5, ZNF580, ARL5B, PKM, EI24, GNB2, RDH13,
MORF4L2, MID1IP1, NCOA2, EPHB1, PIK3AP1, PTPN11, LY75, PLCXD1, LINC02898, CFP, RBM20, DNASE2, PPP1R18, UBE2B, MRPS25, RAB30, ARHGAP26, GPR55, ABCB10, U2SURP, ESPNL, ZNF843, CD28, APBA3, HBP1,
TTC7A, PSTK, CCDC28B, ZNF808, STIMATE, STK17B, C5orf34, MYO1B, PIPOX, ITGAM, AKIRIN2, SYAP1, ELAPOR1, ORAI3, TXNDC11, RNF166, NAT10, BRD2, MRPL3, P3H3, TP53I3, ADCY7, ARMCX5, MKRN2, GRAMD1B,
ATP6V0A2, EMP3, MAP3K13, BCL2A1, SPTLC2, IGFLR1, SIGLEC15, GM2A, NT5C2, EHBP1L1, RAMAC, YTHDF2, HIKESHI, KDM1A, HNRNPA1, MAPKAP1, CTH, MORC3, VARS2, PITPNM1, INKA2, CLEC7A, FAN1, NAIF1, GNG5,
THTPA, GUSB, PTPN13, STX18, CENPT, LGALS9C, CD101, GNL3, EFNA5, IQSEC3, CCL4L1, SLC43A3, ZNF736, TRIM22, SNRPD2, ERICH3, AK4, CSRP2, DOCK7, STARD10, KDSR, KDM3A, SPTBN1, GALC, RMI2,
SELENOP, INSR, RNF13, SRA1, SMG6, CEP350, EED, DNM1, PFKFB4, ITGAX, SYK, TMEM272, FAAP20, SH3BP5L, GSAP, DCAKD, FGFR1OP2, LPCAT1, ANKRD53, ZNF460, TXNIP, HNRNPUL1, CMC1, ERICH6, INTS12,
DYNLRB1, ZMYM6, SACM1L, FBXL19, CCL3L1, INPP5F, CAMK2D, TIMM23B, ZNF280D, SSBP4, CBFB, POLI, CUL7, DNPEP, DNPH1, TULP4, ARID1A, KLC1, LIN9, PDXDC1, LRP3, PRKCH, TRAM1, ANKRD36, PRDX3,
LRRC32, UQCRC2, CRACR2B, MGP, DRC8, PASK, ARK2N, WDR11, TUBG2, ARHGEF11, TNS4, JAG1, SFTPB, GABBR1, EHMT1, TREML2, CLIC4, SMPD1, SAR1A, SLC35B1, HGS, AKR1B15, SLC15A3, IVL, LHPP,
EHBP1, TXN2, ZCCHC7, LEKR1, ITGAD, GRINA, B3GNT7, ELK4, TLCD1, POLR1H, COA1, RUFY4, RELA, KMT5A, MIA2, GTF2H1, RNPS1, MGRN1, GAN, GFI1, LEPROT, DARS1, CERT1, PLEKHG2, ISG15,
MCAM, BHLHE40, PTPN7, ATAD1, CETN3, ABI2, CCT6A, CD55, LCORL, L3MBTL4, PTPA, EHD1, PPM1A, PGAM5, SDCBP2, CSF2RB, AAMP, SETDB1, SPATC1L, MRTFA, HEPH, ZNF799, MAGED2, ARHGAP25, TMEM63B,
MEF2D, TMEM65, NHSL3, MYO16, ZNF227, BAZ1A, LYRM1, TSPYL2, TRIM13, PPFIBP1, ALG13, DDI2, MTUS2
